# small GTPase binding

Organism: Homo sapiens
Source: Harmonizome dataset GO Molecular Function Annotations 2023
Set type: molecular function
Association: gene-molecular function associations from curated gene annotations
Measurement: association by literature curation

Interacting selectively and non-covalently with a small monomeric GTPase. (Gene Ontology, GO_0031267)

Genes (200):
YBX3, CDC42EP3, UNC13B, CDC42EP1, GOLGA4, TBC1D30, SGSM3, WASF1, RAB11FIP4, GCC1, RAB34, DENND10P1, STRN3, PEX5, USP33, RNF152, HACE1, DENND5B, SORL1, AKAP13, RABGAP1, RANBP1, CCDC186, WHR1, BRAF,
EXOC8, MLPH, GGA3, ERC1, FGD1, RUSC2, RAB3GAP2, IFT20, FGD4, RIC1, MYO1C, RCC2, SH3BP4, FGD5, PKN1, DVL3, PLEKHG2, SOD1, SGSM2, ARHGAP1, CDC42EP5, RABGGTB, MYCBP2, NUTF2, RILPL1,
RIMS1, ASB15, RNF41, RAB11FIP3, C9orf72, ANKFY1, WAS, ARHGDIB, RHOBTB3, RAP1GAP, TBC1D20, GGA1, DOCK4, NDRG1, MYO9B, EHD1, PEX5L, ARFIP2, SIKE1, PPP6R1, XPO4, FGD6, OCRL, RAB3GAP1, EXOC2,
TRIP11, CHML, MYO5A, VPS9D1, IQGAP2, ALS2, BICD2, ARHGEF2, GARRE1, SRGAP3, HPS6, FGD3, PDE6D, ALS2CL, EPS8, DOCK5, RAB8A, RGPD8, MICALL1, PLEKHG3, NPC1L1, BICDL1, RILPL2, RANBP2, KCTD13,
ARHGEF16, RINL, ABI2, PLEKHG1, FLNA, NGFR, PAK2, TSC2, AP1G1, HPS4, EVI5, RAB29, CDC42EP4, DAPK3, TNPO3, DOCK3, UNC13D, USP6NL, KNTC1, DENND5A, MRAP, PARD6A, BICD1, CYFIP1, TNFAIP1,
KIF3A, DOCK2, TBC1D7, PIH1D2, TMEM127, MEGF9, DMXL2, MYO5B, CHM, MAPKAP1, RAF1, GAPVD1, RIN3, CAV1, XPO5, GIT2, CYRIB, AP3M1, LSM2, IQGAP1, MTSS2, KIF3B, EVI5L, RTKN, ATP6AP1,
NCKAP1, PAK1, SGSM1, TBC1D21, RANGRF, BIRC5, RABGAP1L, LZTR1, DNM1L, RAPGEF4, GGA2, RABGGTA, SF3B4, PLCE1, GIT1, RGP1, CDC42EP2, ULK1, CDKL5, NOXA1, GOLGA5, PICALM, EXPH5, RANBP9, ANKRD27,
SPHK2, WHAMM, RILP, CIMAP3, RCC1, BRK1, RANGAP1, C15orf62, GCC2, DOCK1, CIB1, RHOH, EXOC5, LRRK2, FMNL1, NOX1, RIN1, RAPGEF6, ABCA1, RALBP1, TRIOBP, DOCK7, RABGEF1, DENND10, RIN2

Link: http://amigo.geneontology.org/amigo/term/GO:0031267
